# vascular lymphangioblast

Organism: Danio rerio
Source: FishEnrichr library Phenotype GeneRIF Predicted zscore
Set type: genes predicted for the term from their co-expression with genes already linked to it

Genes (70):
- ackr3b (atypical chemokine receptor 3b)
- ajuba (ajuba LIM protein)
- amotl2a (angiomotin like 2a)
- aqp1a.1 (aquaporin 1 (Colton blood group) a, tandem duplicate 1)
- cav1 (caveolin 1)
- cd2ap (CD2 associated protein)
- cdh5 (cadherin 5)
- cemip2 (cell migration inducing hyaluronidase 2)
- chrnd (cholinergic receptor nicotinic delta subunit)
- cnn2 (calponin 2)
- col18a1a (collagen type XVIII alpha 1 chain a)
- cxcl12b (C-X-C motif chemokine ligand 12b)
- dlc (deltaC)
- dld (deltaD)
- dusp6 (dual specificity phosphatase 6)
- ednraa (endothelin receptor type Aa)
- egfl7 (EGF like domain multiple 7)
- ehd1b (EH domain containing 1b)
- ephb4b (eph receptor B4b)
- erg (ETS transcription factor ERG)
- etsrp (ETS1-related protein)
- fbn3 (fibrillin 3)
- flt1 (fms related receptor tyrosine kinase 1)
- flt4 (fms related receptor tyrosine kinase 4)
- foxc1a (forkhead box C1a)
- frem1b (Fras1 related extracellular matrix 1b)
- fzd2 (frizzled class receptor 2)
- gas6 (growth arrest specific 6)
- hey2 (hes related family bHLH transcription factor with YRPW motif 2)
- hoxb8a (homeobox B8a)
- hoxc9a (homeobox C9a)
- hoxd4a (homeobox D4a)
- ifi30a (IFI30 lysosomal thiol reductase a)
- jam3b (junctional adhesion molecule 3b)
- kdr (kinase insert domain receptor (a type III receptor tyrosine kinase))
- kdrl (kinase insert domain receptor like)
- krt8 (keratin 8)
- lamb1a (laminin subunit beta 1a)
- lfng (LFNG O-fucosylpeptide 3-beta-N-acetylglucosaminyltransferase)
- lyve1b (lymphatic vessel endothelial hyaluronic receptor 1b)
- mcamb (melanoma cell adhesion molecule b)
- meox1 (mesenchyme homeobox 1)
- mmp14b (matrix metallopeptidase 14b (membrane-inserted))
- myo1cb (myosin Ic, paralog b)
- naca (nascent polypeptide associated complex subunit alpha)
- notch3 (notch receptor 3)
- nrarpa (NOTCH regulated ankyrin repeat protein a)
- plod1a (procollagen-lysine, 2-oxoglutarate 5-dioxygenase 1a)
- rab11a (RAB11a, member RAS oncogene family)
- rab1ab (RAB1A, member RAS oncogene family b)
- rap1b (RAP1B, member of RAS oncogene family)
- ren (renin)
- rpl36 (ribosomal protein L36)
- rpl5a (ribosomal protein L5a)
- sele (selectin E)
- sfrp2 (secreted frizzled-related protein 2)
- slc26a6l1 (solute carrier family 26 member 6, like 1)
- slc4a2a (solute carrier family 4 member 2a)
- smad1 (SMAD family member 1)
- sox18 (SRY-box transcription factor 18)
- sox7 (SRY-box transcription factor 7)
- stab2 (stabilin 2)
- tek (TEK tyrosine kinase, endothelial)
- tie1 (tyrosine kinase with immunoglobulin-like and EGF-like domains 1)
- tmem88a (transmembrane protein 88 a)
- tnnt2c (troponin T2c, cardiac)
- urp1 (urotensin-related peptide 1)
- wls (Wnt ligand secretion mediator)
- yap1 (Yes1 associated transcriptional regulator)
- znf503 (zinc finger protein 503)
